type 2 diabetes mellitus (part 1 of 2)
Caenorhabditis elegans, Alliance of Genome Resources disease annotations

A diabetes mellitus that is characterized by high blood sugar, insulin resistance, and relative lack of insulin.

Identifier: DOID:9352
Synonyms: adult-onset diabetes mellitus; diabetes mellitus, noninsulin-dependent, late-onset; Diabetes Mellitus, Type II; Diabetes mellitus with hyperinsulinemia; insulin-resistant diabetes mellitus; Ketosis-Resistant Diabetes Mellitus
Parent terms: is a diabetes mellitus
Child terms with annotated genes: lipoatrophic diabetes mellitus (6); diabetic angiopathy (98)
Evidence codes: IEA electronic annotation; IMP mutant phenotype

Associated genes (413):
- sod-5 (Superoxide dismutase): marker via orthology, IEA based on SOD1 (Hsa)
- aak-2: implicated via orthology, IEA based on PRKAA2 (Hsa); IEA based on Prkaa1 (Rno)
- nucb-1: marker via orthology, IEA based on NUCB2 (Hsa), Nucb2 (Rno)
- ZK484.7: implicated via orthology, IEA based on PTPN1 (Hsa)
- W07B8.4: marker via orthology, IEA based on CTSB (Hsa)
- scav-5: implicated via orthology, IEA based on CD36 (Hsa) | marker via orthology, IEA based on CD36 (Hsa), Cd36 (Rno)
- alh-1: implicated via orthology, IEA based on ALDH2 (Hsa)
- cyp-33D3: marker via orthology, IEA based on CYP2E1 (Hsa) | implicated via orthology, IEA based on CYP2C9 (Hsa)
- mif-1: marker via orthology, IEA based on Mif (Rno)
- pkc-3: marker via orthology, IEA based on Prkcz (Rno) | implicated via orthology, IEA based on Prkci (Mmu)
- pdr-1 (E3 ubiquitin-protein ligase parkin;RBR-type E3 ubiquitin transferase;Ubiquitin-like domain-containing protein): marker via orthology, IEA based on Prkn (Rno)
- acy-4: marker via orthology, IEA based on Adcy5 (Rno)
- gpx-4: implicated via orthology, IEA based on GPX3 (Hsa)
- ugt-32: marker via orthology, IEA based on Ugt1a1 (Rno), Ugt1a6a (Rno), Ugt1a7c (Rno)
- mpst-7 (Rhodanese domain-containing protein): marker via orthology, IEA based on Mpst (Rno)
- gfat-1: implicated via orthology, IEA based on GFPT2 (Hsa) | marker via orthology, IEA based on GFPT1 (Hsa)
- maf-1: marker via orthology, IEA based on MAFA (Hsa), Mafa (Rno) | implicated via orthology, IEA based on Mafa (Mmu)
- aqp-7: marker via orthology, IEA based on AQP7 (Hsa)
- aha-1: marker via orthology, IEA based on ARNT (Hsa)
- ceh-17: implicated via orthology, IEA based on Phox2a (Mmu)
- cyp-14A4: marker via orthology, IEA based on Cyp2c6 (Rno), Cyp2e1 (Rno)
- nhr-208: marker via orthology, IEA based on NR1H3 (Hsa)
- cyp-34A5: implicated via orthology, IEA based on CYP2C9 (Hsa) | marker via orthology, IEA based on CYP2E1 (Hsa), Cyp2c6 (Rno), Cyp2e1 (Rno)
- ser-1: implicated via orthology, IEA based on Htr2c (Mmu)
- Y52B11A.4: implicated via orthology, IEA based on RRAD (Hsa)
- mrp-1: marker via orthology, IEA based on Abcc2 (Rno)
- gon-1: implicated, IMP PMID:26218657
- cat-4: implicated via orthology, IEA based on GCH1 (Hsa)
- cyp-33C8: marker via orthology, IEA based on CYP2E1 (Hsa), Cyp2c6 (Rno), Cyp2e1 (Rno) | implicated via orthology, IEA based on CYP2C9 (Hsa)
- gsk-3: marker via orthology, IEA based on Gsk3b (Rno)
- mua-3: marker via orthology, IEA based on Fbn1 (Rno)
- nhx-1: marker via orthology, IEA based on Slc9a1 (Rno)
- zmp-3: marker via orthology, IEA based on Mmp9 (Rno)
- cmd-1 (Calmodulin;EF-hand domain-containing protein): marker via orthology, IEA based on Calm1 (Rno)
- aqp-8: marker via orthology, IEA based on AQP7 (Hsa)
- egl-21: implicated via orthology, IEA based on CPE (Hsa)
- daf-4: marker via orthology, IEA based on Tgfbr2 (Rno)
- cyp-34A1: implicated via orthology, IEA based on CYP2C9 (Hsa) | marker via orthology, IEA based on CYP2E1 (Hsa), Cyp2c6 (Rno), Cyp2e1 (Rno)
- cyp-33C5 (CYtochrome P450 family): implicated via orthology, IEA based on CYP2C9 (Hsa) | marker via orthology, IEA based on CYP2E1 (Hsa), Cyp2c6 (Rno), Cyp2e1 (Rno)
- ugt-27: marker via orthology, IEA based on Ugt1a1 (Rno), Ugt1a6a (Rno), Ugt1a7c (Rno)
- ugt-47: marker via orthology, IEA based on Ugt1a1 (Rno), Ugt1a6a (Rno), Ugt1a7c (Rno)
- eif-3.F: marker via orthology, IEA based on Eif3f (Rno)
- cyp-35A5 (CYtochrome P450 family): implicated via orthology, IEA based on CYP2C9 (Hsa) | marker via orthology, IEA based on CYP2E1 (Hsa), Cyp2c6 (Rno), Cyp2e1 (Rno)
- ctl-2: marker via orthology, IEA based on CAT (Hsa)
- dgn-2: marker via orthology, IEA based on Dag1 (Rno)
- sod-3: implicated via orthology, IEA based on SOD2 (Hsa)
- cpi-1: marker via orthology, IEA based on CST3 (Hsa)
- C32F10.8 (alanine transaminase): marker via orthology, IEA based on Gpt (Rno), Gpt2 (Rno)
- egl-3: implicated via orthology, IEA based on PCSK2 (Hsa)
- stdh-2: marker via orthology, IEA based on Hsd17b3 (Rno)
- srp-6: marker via orthology, IEA based on AGT (Hsa) | implicated via orthology, IEA based on AGT (Hsa), Serpina12 (Rno)
- scav-6: implicated via orthology, IEA based on CD36 (Hsa) | marker via orthology, IEA based on CD36 (Hsa), Cd36 (Rno)
- Y45G12C.3: implicated via orthology, IEA based on GSTP1 (Hsa)
- adm-4: implicated via orthology, IEA based on ADAM17 (Hsa)
- Y70C5C.1: implicated via orthology, IEA based on IDE (Hsa), Ide (Rno)
- ric-4 (Synaptosomal-associated protein): implicated via orthology, IEA based on Snap25 (Mmu)
- ubh-3 (Ubiquitin carboxyl-terminal hydrolase): implicated via orthology, IEA based on Uch (Dme)
- pck-2: implicated via orthology, IEA based on PCK1 (Hsa), Pck1 (Rno)
- C27A7.3: implicated via orthology, IEA based on ENPP1 (Hsa)
- kcnl-4: marker via orthology, IEA based on Kcnn4 (Rno)
- C28F5.4: implicated via orthology, IEA based on IDE (Hsa), Ide (Rno)
- sod-2 (Superoxide dismutase): implicated via orthology, IEA based on SOD2 (Hsa)
- ugt-46: marker via orthology, IEA based on Ugt1a1 (Rno), Ugt1a6a (Rno), Ugt1a7c (Rno)
- lbp-6: implicated via orthology, IEA based on FABP3 (Hsa)
- K08F9.1: marker via orthology, IEA based on SLC2A3 (Hsa) | implicated via orthology, IEA based on SLC2A1 (Hsa)
- zmp-5: marker via orthology, IEA based on MMP1 (Hsa), MMP2 (Hsa), Mmp1 (Rno), Mmp3 (Rno)
- dhrr-1: implicated via orthology, IEA based on Gipr (Rno)
- pbo-4: marker via orthology, IEA based on Slc9a1 (Rno)
- mpst-4: marker via orthology, IEA based on Mpst (Rno)
- src-2: implicated via orthology, IEA based on SRC (Hsa), Src (Rno)
- wht-8: marker via orthology, IEA based on Abcg2 (Rno)
- cdk-4: implicated via orthology, IEA based on CDK4 (Hsa)
- dop-2: implicated via orthology, IEA based on DRD2 (Hsa)
- vps-26: implicated via orthology, IEA based on VPS26A (Hsa)
- egl-19: marker via orthology, IEA based on CACNA1D (Hsa) | implicated via orthology, IEA based on CACNA1D (Hsa)
- chil-23: marker via orthology, IEA based on CHI3L1 (Hsa)
- Y94H6A.7: implicated via orthology, IEA based on ACP1 (Hsa)
- R12E2.13: implicated via orthology, IEA based on Sdf2l1 (Rno)
- Y38H6C.8: marker via orthology, IEA based on Reg3b (Rno)
- W01C8.5 (DM13 domain-containing protein): marker via orthology, IEA based on THBD (Hsa), Thbd (Rno); IEA based on THBD (Hsa)
- Y39G8B.1: implicated via orthology, IEA based on AKR1B1 (Hsa)
- skn-1 (BZIP domain-containing protein;Protein skinhead-1): marker via orthology, IEA based on Nfe2l2 (Rno) | implicated via orthology, IEA based on Nfe2l1 (Mmu)
- aldo-1: implicated via orthology, IEA based on ALDOB (Hsa), Aldob (Rno) | marker via orthology, IEA based on Aldob (Rno)
- src-1: implicated via orthology, IEA based on SRC (Hsa), Src (Rno)
- pyk-1: implicated via orthology, IEA based on PKLR (Hsa)
- oga-1: implicated, IMP (ok1207) PMID:16882729
- cyp-33C7: marker via orthology, IEA based on CYP2E1 (Hsa), Cyp2c6 (Rno), Cyp2e1 (Rno) | implicated via orthology, IEA based on CYP2C9 (Hsa)
- cyp-33C12: implicated via orthology, IEA based on CYP2C9 (Hsa) | marker via orthology, IEA based on CYP2E1 (Hsa), Cyp2c6 (Rno), Cyp2e1 (Rno)
- ced-3: marker via orthology, IEA based on CASP3 (Hsa), Casp7 (Rno)
- age-1: implicated via orthology, IEA based on Pi3K92E (Dme) | marker via orthology, IEA based on PIK3CB (Hsa)
- klo-2: marker via orthology, IEA based on Kl (Rno)
- mec-6: marker via orthology, IEA based on PON1 (Hsa) | implicated via orthology, IEA based on PON1 (Hsa), PON2 (Hsa); IEA based on PON1 (Hsa)
- cyp-23A1: implicated via orthology, IEA based on CYP2C9 (Hsa) | marker via orthology, IEA based on CYP2E1 (Hsa), Cyp2c6 (Rno), Cyp2e1 (Rno)
- nhr-64: marker via orthology, IEA based on Hnf4a (Rno) | implicated via orthology, IEA based on HNF4A (Hsa)
- paf-2 (Platelet-activating factor acetylhydrolase homolog 2): implicated via orthology, IEA based on PLA2G7 (Hsa)
- hxk-2: implicated via orthology, IEA based on HK2 (Hsa)
- cyp-33C11: implicated via orthology, IEA based on CYP2C9 (Hsa) | marker via orthology, IEA based on CYP2E1 (Hsa), Cyp2c6 (Rno), Cyp2e1 (Rno)
- trp-2: marker via orthology, IEA based on Trpc1 (Rno)
- gpb-1 (Guanine nucleotide-binding protein subunit beta-1;WD_REPEATS_REGION domain-containing protein): implicated via orthology, IEA based on GNB3 (Hsa)
- C35A11.4 (Major facilitator superfamily (MFS) profile domain-containing protein): marker via orthology, IEA based on SLC2A3 (Hsa) | implicated via orthology, IEA based on SLC2A1 (Hsa)
- fem-1: implicated via orthology, IEA based on Fem1b (Mmu)
- scav-2: implicated via orthology, IEA based on CD36 (Hsa)
- pop-1: implicated via orthology, IEA based on TCF7L2 (Hsa) | marker via orthology, IEA based on TCF7L2 (Hsa), Tcf7l2 (Rno)
- ver-4: marker via orthology, IEA based on KDR (Hsa)
- C31H5.6: implicated via orthology, IEA based on Acot2 (Rno)
- hmgr-1: implicated via orthology, IEA based on HMGCR (Hsa), Hmgcr (Rno)
- T03D8.6: marker via orthology, IEA based on GGT1 (Hsa)
- F44E7.4: implicated via orthology, IEA based on IDE (Hsa), Ide (Rno)
- cpr-4: marker via orthology, IEA based on CTSB (Hsa)
- ugt-12: marker via orthology, IEA based on Ugt1a1 (Rno), Ugt1a6a (Rno), Ugt1a7c (Rno)
- stdh-4: marker via orthology, IEA based on Hsd17b3 (Rno)
- cpr-9: marker via orthology, IEA based on CTSB (Hsa)
- F56A4.4: implicated via orthology, IEA based on GSTP1 (Hsa)
- irk-2: marker via orthology, IEA based on Kcnj11 (Rno) | implicated via orthology, IEA based on KCNJ11 (Hsa), KCNJ2 (Hsa)
- sir-2.1: implicated via orthology, IEA based on Sirt1 (Dme), Sirt1 (Rno)
- dpf-1: implicated via orthology, IEA based on DPP4 (Hsa)
- cyp-14A2: marker via orthology, IEA based on Cyp2c6 (Rno), Cyp2e1 (Rno)
- cyp-35B2: implicated via orthology, IEA based on CYP2C9 (Hsa) | marker via orthology, IEA based on CYP2E1 (Hsa), Cyp2c6 (Rno), Cyp2e1 (Rno)
- C01G5.5: implicated via orthology, IEA based on AKR1B1 (Hsa)
- octr-1: implicated via orthology, IEA based on ADRA2A (Hsa); IEA based on ADRA2B (Hsa) | marker via orthology, IEA based on Adra2a (Rno)
- vab-3: marker via orthology, IEA based on Pax6 (Rno) | implicated via orthology, IEA based on PAX4 (Hsa); IEA based on PAX4 (Hsa), Pax4 (Rno)
- akt-2: implicated via orthology, IEA based on AKT2 (Hsa), Akt (Dme), Akt1 (Rno), Akt2 (Mmu) | marker via orthology, IEA based on AKT2 (Hsa), Akt1 (Rno)
- srp-8 (Serpin domain-containing protein): marker via orthology, IEA based on AGT (Hsa), SERPINC1 (Hsa), SERPINE1 (Hsa) | implicated via orthology, IEA based on AGT (Hsa), SERPINE1 (Hsa), Serpina12 (Rno)
- sphk-1: implicated via orthology, IEA based on SPHK1 (Hsa)
- lagr-1: implicated via orthology, IEA based on LAG1 (Sce)
- nhr-35: marker via orthology, IEA based on Hnf4a (Rno) | implicated via orthology, IEA based on HNF4A (Hsa)
- ifc-1: implicated via orthology, IEA based on LMNA (Hsa)
- ins-1: implicated via orthology, IEA based on Ins2 (Mmu)
- paqr-2: implicated via orthology, IEA based on ADIPOR2 (Hsa)
- pgp-3: implicated via orthology, IEA based on ABCB1 (Hsa)
- paqr-1: implicated via orthology, IEA based on ADIPOR2 (Hsa)
- cyp-33C4: implicated via orthology, IEA based on CYP2C9 (Hsa) | marker via orthology, IEA based on CYP2E1 (Hsa), Cyp2c6 (Rno), Cyp2e1 (Rno)
- F56A4.3: implicated via orthology, IEA based on GSTP1 (Hsa)
- paf-1: implicated via orthology, IEA based on PLA2G7 (Hsa)
- lim-7: implicated via orthology, IEA based on ISL1 (Hsa), Isl1 (Mmu) | marker via orthology, IEA based on Isl1 (Rno)
- cpi-2: marker via orthology, IEA based on CST3 (Hsa)
- F53F1.2: implicated via orthology, IEA based on AKR1B1 (Hsa)
- chil-17: marker via orthology, IEA based on CHI3L1 (Hsa)
- ubh-1: implicated via orthology, IEA based on Uch (Dme)
- cpr-8: marker via orthology, IEA based on CTSB (Hsa)
- chil-13 (GH18 domain-containing protein): marker via orthology, IEA based on CHI3L1 (Hsa)
- adah-1: marker via orthology, IEA based on ADA (Hsa)
- W03D8.8: implicated via orthology, IEA based on Acot2 (Rno)
- nhr-247: implicated via orthology, IEA based on NR1H2 (Hsa)
- ugt-16: marker via orthology, IEA based on Ugt1a1 (Rno), Ugt1a6a (Rno), Ugt1a7c (Rno)
- srdf-2.2: marker via orthology, IEA based on Srd5a1 (Rno)
- Y92H12BL.1: implicated via orthology, IEA based on CDKAL1 (Hsa), Cdkal1 (Mmu)
- ugt-62: marker via orthology, IEA based on Ugt1a1 (Rno), Ugt1a6a (Rno), Ugt1a7c (Rno)
- gpdh-3: implicated via orthology, IEA based on GPD2 (Hsa)
- nhr-2: implicated via orthology, IEA based on PPARD (Hsa)
- cyp-35B3: marker via orthology, IEA based on CYP2E1 (Hsa), Cyp2c6 (Rno), Cyp2e1 (Rno) | implicated via orthology, IEA based on CYP2C9 (Hsa)
- ugt-23: marker via orthology, IEA based on Ugt1a1 (Rno), Ugt1a6a (Rno), Ugt1a7c (Rno)
- ztf-14: implicated via orthology, IEA based on lmd (Dme)
- pgp-1: implicated via orthology, IEA based on ABCB1 (Hsa)
- hyl-1: implicated via orthology, IEA based on LAG1 (Sce)
- kcnl-1: marker via orthology, IEA based on Kcnn4 (Rno)
- ugt-25: marker via orthology, IEA based on Ugt1a1 (Rno), Ugt1a6a (Rno), Ugt1a7c (Rno)
- ugt-8 (glucuronosyltransferase): marker via orthology, IEA based on Ugt1a1 (Rno), Ugt1a6a (Rno), Ugt1a7c (Rno)
- gst-1: implicated via orthology, IEA based on GSTP1 (Hsa)
- cpr-1 (Gut-specific cysteine proteinase): marker via orthology, IEA based on CTSB (Hsa)
- cyp-36A1: implicated via orthology, IEA based on CYP2C9 (Hsa) | marker via orthology, IEA based on CYP2E1 (Hsa), Cyp2c6 (Rno), Cyp2e1 (Rno)
- cyp-34A6: marker via orthology, IEA based on CYP2E1 (Hsa), Cyp2c6 (Rno), Cyp2e1 (Rno) | implicated via orthology, IEA based on CYP2C9 (Hsa)
- enpp-1: implicated via orthology, IEA based on ENPP1 (Hsa)
- parp-1: implicated, IMP (ok988) PMID:29392078 | marker via orthology, IEA based on PARP1 (Hsa)
- ugt-13: marker via orthology, IEA based on Ugt1a1 (Rno), Ugt1a6a (Rno), Ugt1a7c (Rno)
- imph-1: implicated via orthology, IEA based on IGF2BP2 (Hsa)
- cyp-33D1: marker via orthology, IEA based on CYP2E1 (Hsa) | implicated via orthology, IEA based on CYP2C9 (Hsa)
- gspd-1: marker via orthology, IEA based on G6PD (Hsa)
- ugt-10: marker via orthology, IEA based on Ugt1a1 (Rno), Ugt1a6a (Rno), Ugt1a7c (Rno)
- metr-1 (putative methionine synthase): marker via orthology, IEA based on Mtr (Rno) | implicated, IMP (ok521) PMID:23540700
- ace-1: implicated via orthology, IEA based on BCHE (Hsa)
- sma-4: marker via orthology, IEA based on Smad4 (Rno)
- ensh-1: marker via orthology, IEA based on FGG (Hsa)
- sod-1: marker via orthology, IEA based on SOD1 (Hsa)
- ZC443.1: implicated via orthology, IEA based on AKR1B1 (Hsa)
- ugt-67: marker via orthology, IEA based on Ugt1a1 (Rno), Ugt1a6a (Rno), Ugt1a7c (Rno)
- cyp-33E1: marker via orthology, IEA based on CYP2E1 (Hsa), Cyp2c6 (Rno), Cyp2e1 (Rno) | implicated via orthology, IEA based on CYP2C9 (Hsa)
- R09B5.11: marker via orthology, IEA based on SLC2A3 (Hsa) | implicated via orthology, IEA based on SLC2A2 (Hsa); IEA based on SLC2A1 (Hsa), SLC2A2 (Hsa), Slc2a2 (Mmu)
- nhr-49 (NR LBD domain-containing protein;Nuclear hormone receptor family member nhr-49): implicated via orthology, IEA based on HNF4A (Hsa) | marker via orthology, IEA based on Hnf4a (Rno)
- rsks-1: implicated via orthology, IEA based on S6k (Dme)
- akt-1: implicated via orthology, IEA based on AKT2 (Hsa), Akt (Dme), Akt1 (Rno), Akt2 (Mmu) | marker via orthology, IEA based on AKT2 (Hsa), Akt1 (Rno)
- aak-1: implicated via orthology, IEA based on Prkaa1 (Rno); IEA based on PRKAA2 (Hsa)
- kcnl-3 (Small conductance calcium-activated potassium channel-like protein 3): marker via orthology, IEA based on Kcnn4 (Rno)
- csq-1 (Calsequestrin): implicated via orthology, IEA based on CASQ1 (Hsa)
- ugt-20: marker via orthology, IEA based on Ugt1a1 (Rno), Ugt1a6a (Rno), Ugt1a7c (Rno)
- ugt-21: marker via orthology, IEA based on Ugt1a1 (Rno), Ugt1a6a (Rno), Ugt1a7c (Rno)
- daf-2 (Insulin-like receptor subunit beta;Protein kinase domain-containing protein;receptor protein-tyrosine kinase): implicated via orthology, IEA based on IGF1R (Hsa), INSR (Hsa), InR (Dme), Insr (Rno) | marker via orthology, IEA based on Igf1r (Rno), Insr (Rno)
- srp-2: implicated via orthology, IEA based on AGT (Hsa), SERPINE1 (Hsa), Serpine1 (Rno)
- aap-1: marker via orthology, IEA based on Pik3r1 (Rno) | implicated via orthology, IEA based on PIK3R1 (Hsa)
- dop-3: implicated via orthology, IEA based on DRD2 (Hsa)
- stdh-3: marker via orthology, IEA based on Hsd17b3 (Rno)
- cpr-6: marker via orthology, IEA based on CTSB (Hsa)
- ctl-1: marker via orthology, IEA based on CAT (Hsa)
- cnd-1: implicated via orthology, IEA based on NEUROD1 (Hsa)
- K03B8.6: marker via orthology, IEA based on MMP9 (Hsa), Mmp9 (Rno)
- cyp-33B1: marker via orthology, IEA based on CYP2E1 (Hsa), Cyp2c6 (Rno), Cyp2e1 (Rno) | implicated via orthology, IEA based on CYP2C9 (Hsa)
- H14N18.4: marker via orthology, IEA based on GGT1 (Hsa)
- clec-86: marker via orthology, IEA based on Reg3b (Rno)
- ckr-1: implicated via orthology, IEA based on Cckar (Rno)
- bec-1: marker via orthology, IEA based on Becn1 (Rno)
- chil-24: marker via orthology, IEA based on CHI3L1 (Hsa)
- nhr-69: implicated via orthology, IEA based on HNF4A (Hsa) | marker via orthology, IEA based on Hnf4a (Rno)
- pgp-14: implicated via orthology, IEA based on ABCB1 (Hsa)
- seip-1: implicated via orthology, IEA based on Bscl2 (Rno)
- C02G6.2: implicated via orthology, IEA based on IDE (Hsa), Ide (Rno)
- mpk-1: implicated via orthology, IEA based on Mapk1 (Rno), Mapk3 (Rno)
- gst-23: implicated via orthology, IEA based on GSTM1 (Hsa), GSTP1 (Hsa); IEA based on GSTM1 (Hsa)
- ugt-61: marker via orthology, IEA based on Ugt1a1 (Rno), Ugt1a6a (Rno), Ugt1a7c (Rno)
- pha-4: implicated via orthology, IEA based on FOXA2 (Hsa) | marker via orthology, IEA based on Foxa2 (Rno)
- lbp-5: implicated via orthology, IEA based on FABP3 (Hsa)
- sknr-1: marker via orthology, IEA based on Nfe2l2 (Rno) | implicated via orthology, IEA based on Nfe2l1 (Mmu)
- ugt-34: marker via orthology, IEA based on Ugt1a1 (Rno), Ugt1a6a (Rno), Ugt1a7c (Rno)
- trpa-1: implicated via orthology, IEA based on Trpa1 (Rno)
- cyp-34A7: marker via orthology, IEA based on CYP2E1 (Hsa), Cyp2c6 (Rno), Cyp2e1 (Rno) | implicated via orthology, IEA based on CYP2C9 (Hsa)
